Organism: Danio rerio
Source: Alliance of Genome Resources curated wild-type expression
Aspect: zebrafish anatomy

Genes expressed here (63):
- acta1a (actin alpha 1, skeletal muscle a): (Pharyngula:Prim-5, RNA in situ) PMID:19216761
- alcama (activated leukocyte cell adhesion molecule a): (Pharyngula:Prim-5, immunohistochemistry) PMID:16750657; (Pharyngula:Prim-5, RNA in situ) PMID:16750657
- alcamb (activated leukocyte cell adhesion molecule b): (Pharyngula:Prim-15, RNA in situ) PMID:16750657; (Hatching:Long-pec, RNA in situ) PMID:16750657
- ano1a (anoctamin 1, calcium activated chloride channel a): (Adult, RT-PCR) PMID:30631052
- ano1b (anoctamin 1, calcium activated chloride channel b): (Adult, RT-PCR) PMID:30631052
- bag3 (BAG cochaperone 3): (Segmentation:20-25 somites, RNA in situ) PMID:25273835; (Segmentation:26+ somites, RNA in situ) PMID:25273835; 1 more
- cdkn1ca (cyclin dependent kinase inhibitor 1Ca): (Pharyngula:Prim-5, RNA in situ) PMID:21147088
- chrna1 (cholinergic receptor nicotinic alpha 1 subunit): (Adult, expression assay) PMID:27079797; (Hatching:Long-pec, expression assay) PMID:30461368; 4 more
- ckma (creatine kinase, M-type a): (Pharyngula:Prim-5, RNA in situ) PMID:27477184; (Pharyngula:Prim-5, RNA in situ) PMID:21887258; 1 more
- en1a (engrailed homeobox 1a): (Pharyngula:Prim-15, RNA in situ) PMID:15753045; (Pharyngula:Prim-5, RNA in situ) PMID:15753045
- flncb (filamin C, gamma b (actin binding protein 280)): (Segmentation:14-19 somites, RNA in situ) PMID:22706277; (Pharyngula:Prim-15, RNA in situ) PMID:22706277; 1 more
- gja2 (gap junction protein, alpha 2): (Pharyngula:Prim-5, RNA in situ) PMID:22075003; (Hatching:Long-pec, RNA in situ) PMID:22075003
- hhip (hedgehog interacting protein): (Pharyngula:Prim-5, RNA in situ) PMID:16765934
- homer1b (homer scaffold protein 1b): (Pharyngula:Prim-15, RNA in situ) PMID:23936160
- hsp90aa1.1 (heat shock protein 90 alpha family class A member 1, tandem duplicate 1): (Hatching:Long-pec, RNA in situ) PMID:21852424
- hspb1 (heat shock protein family B (small) member 1): (Adult, western) PMID:19238587
- jam3b (junctional adhesion molecule 3b): (Pharyngula:Prim-5, RNA in situ); (Segmentation:26+ somites, RNA in situ); 1 more
- lama2 (laminin subunit alpha 2): (Juvenile:Days 45-89, RNA in situ) PMID:21246659
- lamb2 (laminin subunit beta 2): (Juvenile:Days 45-89, RNA in situ) PMID:21246659
- lamc1 (laminin subunit gamma 1): (Juvenile:Days 45-89, RNA in situ) PMID:21246659
- lbx2 (ladybird homeobox 2): (Pharyngula:Prim-5, RNA in situ) PMID:19216761
- mef2ca (myocyte enhancer factor 2ca): (Pharyngula:Prim-5, immunohistochemistry) PMID:17537787; (Pharyngula:Prim-5, RNA in situ) PMID:17537787
- mef2d (myocyte enhancer factor 2d): (Pharyngula:Prim-5, RNA in situ) PMID:17537787
- mir22b (microRNA 22b): (Adult, northern) PMID:19482995
- mir3906 (microRNA mir-3906): (Pharyngula:Prim-15, RNA in situ) PMID:23936160
- mstnb (myostatin b): (Pharyngula:Prim-25, RNA in situ) PMID:19517013
- myf6 (myogenic factor 6): (Segmentation:20-25 somites, RNA in situ) PMID:17638597; (Segmentation:20-25 somites, RNA in situ) PMID:19141670
- myhc4 (myosin heavy chain 4): (Segmentation:26+ somites, RNA in situ) PMID:15830374; (Pharyngula:Prim-5, RNA in situ) PMID:23936160; 1 more
- myhz1.1 (myosin, heavy polypeptide 1.1, skeletal muscle): (Segmentation:20-25 somites, RNA in situ) PMID:17537787; (Segmentation:14-19 somites, RNA in situ) PMID:17537787; 7 more
- myhz1.3 (myosin, heavy polypeptide 1.3, skeletal muscle): (Segmentation:14-19 somites, RNA in situ) PMID:23789105; (Segmentation:10-13 somites, RNA in situ) PMID:18535625
- myhz2: (Pharyngula:Prim-5, RNA in situ) PMID:17123513; (Pharyngula:Prim-5, RNA in situ) PMID:30817176; 5 more
- mylpfa: (Pharyngula:Prim-5, RNA in situ) PMID:19216761; (Segmentation:20-25 somites, RNA in situ) PMID:32707087; 11 more
- mylpfb: (Segmentation:20-25 somites, RNA in situ) PMID:32707087; (Hatching:Long-pec, RNA in situ) PMID:32707087
- mymk (myomaker, myoblast fusion factor): (Segmentation:10-13 somites, RNA in situ) PMID:32165147; (Segmentation:20-25 somites, RNA in situ) PMID:32165147; 2 more
- myo18ab (myosin XVIIIA b): (Pharyngula:Prim-5, RNA in situ) PMID:27824130
- myo18b (myosin XVIIIB): (Hatching:Long-pec, RNA in situ) PMID:28104788; (Hatching:Long-pec, RNA in situ) PMID:27879346
- myod1 (myogenic differentiation 1): (Pharyngula:Prim-5, immunohistochemistry) PMID:21147088; (Segmentation:5-9 somites, RNA in situ) PMID:18789916; 4 more
- myog (myogenin): (Segmentation:10-13 somites, RNA in situ) PMID:18789916; (Pharyngula:Prim-5, RNA in situ) PMID:18789916; 2 more
- ntmt1 (N-terminal Xaa-Pro-Lys N-methyltransferase 1): (Pharyngula:Prim-5, RNA in situ); (Segmentation:20-25 somites, RNA in situ); 3 more
- p4ha3 (prolyl 4-hydroxylase, alpha polypeptide III): (Pharyngula:Prim-5, RNA in situ); (Segmentation:26+ somites, RNA in situ); 1 more
- ppp2r3b (protein phosphatase 2, regulatory subunit B'', beta): (Pharyngula:Prim-25, RNA in situ) PMID:37100808
- ptch2 (patched 2): (Pharyngula:Prim-5, RNA in situ) PMID:12867027
- pygma (phosphorylase, glycogen, muscle A): (Adult, RT-PCR) PMID:31747538
- pygmb (phosphorylase, glycogen, muscle b): (Adult, RT-PCR) PMID:31747538
- rbm24a (RNA binding motif protein 24a): (Segmentation:10-13 somites, RNA in situ) PMID:39323318; (Segmentation:20-25 somites, RNA in situ) PMID:39323318; 1 more
- ryr1b (ryanodine receptor 1b (skeletal)): (Hatching:Long-pec, RNA in situ) PMID:17596281; (Adult, RT-PCR) PMID:17596281; 3 more
- ryr3 (ryanodine receptor 3): (Pharyngula:Prim-5, RNA in situ) PMID:16249237; (Pharyngula:Prim-5, RNA in situ) PMID:31383689; 1 more
- si:ch211-142k18.1 (si:ch211-142k18.1): (Segmentation:26+ somites, RNA in situ); (Pharyngula:Prim-25, RNA in situ); 5 more
- six1a (SIX homeobox 1a): (Segmentation:14-19 somites, RNA in situ) PMID:23444384; (Pharyngula:Prim-5, RNA in situ) PMID:23444384; 1 more
- six1b (SIX homeobox 1b): (Segmentation:14-19 somites, RNA in situ) PMID:18789916; (Segmentation:14-19 somites, RNA in situ) PMID:23444384; 6 more
- smpx (small muscle protein X-linked): (Pharyngula:Prim-5, RNA in situ) PMID:32197943
- smyd1a (SET and MYND domain containing 1a): (Hatching:Long-pec, RNA in situ) PMID:29331378
- smyd1b (SET and MYND domain containing 1b): (Larval:Day 4, RNA in situ) PMID:17048253; (Segmentation:26+ somites, RNA in situ) PMID:16477022; 1 more
- sox6 (SRY-box transcription factor 6): (Segmentation:14-19 somites, RNA in situ) PMID:18535625; (Segmentation:10-13 somites, RNA in situ) PMID:18535625
- srlb (sarcalumenin b): (Segmentation:14-19 somites, RNA in situ) PMID:23789105
- tnnc1b (troponin C type 1b (slow)): (Pharyngula:Prim-5, RNA in situ) PMID:18535625
- tnnc2.2 (troponin C2, fast skeletal type, tandem duplicate 2): (Pharyngula:Prim-5, RNA in situ) PMID:19216761; (Pharyngula:Prim-5, RNA in situ) PMID:17537787
- tnnt2c (troponin T2c, cardiac): (Segmentation:26+ somites, RNA in situ) PMID:12761854; (Segmentation:5-9 somites, RNA in situ) PMID:12761854; 6 more
- tnnt3a (troponin T type 3a (skeletal, fast)): (Segmentation:5-9 somites, RNA in situ) PMID:12761854; (Segmentation:26+ somites, RNA in situ) PMID:12761854; 4 more
- tnnt3b (troponin T type 3b (skeletal, fast)): (Pharyngula:Prim-5, RNA in situ) PMID:19216761; (Segmentation:5-9 somites, RNA in situ) PMID:12761854; 5 more
- tpma (alpha-tropomyosin): (Pharyngula:Prim-5, RNA in situ) PMID:19216761; (Pharyngula:Prim-5, RNA in situ) PMID:17239849; 1 more
- unc45b (unc-45 myosin chaperone B): (Hatching:Long-pec, RNA in situ) PMID:21852424
- vgll2b (vestigial-like family member 2b): (Pharyngula:Prim-5, RNA in situ) PMID:17916448; (Segmentation:20-25 somites, RNA in situ) PMID:17916448

Structure: fast muscle cell
A muscle cell that has a fast contractile response. Fast muscle fibers make up the deep portion of the myotome and are also known as white muscle cells.
Identifier: ZFA:0009117
Synonyms: fast muscle fiber; white muscle cell
Parent terms: is a skeletal muscle cell
